iron-sulfur cluster assembly
Homo sapiens, Gene Ontology annotations

The incorporation of iron and exogenous sulfur into a metallo-sulfur cluster.

Identifier: GO:0016226
Synonyms: iron-sulphur cluster assembly
Parent terms: is a metallo-sulfur cluster assembly
Child terms with annotated genes: [2Fe-2S] cluster assembly (10); [4Fe-4S] cluster assembly (5)
Aspect: biological process
Evidence codes: IBA biological aspect of ancestor; IDA direct assay; IEA electronic annotation; IMP mutant phenotype; ISS sequence or structural similarity; NAS non-traceable author statement; TAS traceable author statement

Genes annotated directly (27):
- NUBP2 (NUBP iron-sulfur cluster assembly factor 2, cytosolic): involved in, NAS PMID:18573874; IEA; IBA
- MMS19 (MMS19 cytosolic iron-sulfur assembly component): involved in, NAS PMID:23585563
- ABCB7 (ATP binding cassette subfamily B member 7): involved in, ISS; IEA
- CIAO2B (cytosolic iron-sulfur assembly component 2B): involved in, NAS PMID:23585563
- CIAO3 (cytosolic iron-sulfur assembly component 3): involved in, IMP PMID:18270200; NAS PMID:23585563; IDA PMID:32222833; IBA
- LYRM4 (LYR motif containing 4): involved in, NAS PMID:29097656; IEA; IBA
- BOLA3 (bolA family member 3): involved in, NAS PMID:27532772
- HSCB (HscB mitochondrial iron-sulfur cluster cochaperone): involved in, IMP PMID:20668094
- NFU1 (NFU1 iron-sulfur cluster scaffold): involved in, IDA PMID:12886008; IDA PMID:28906594; IEA
- CIAO2A (cytosolic iron-sulfur assembly component 2A): involved in, IDA PMID:32222833
- FDX2 (ferredoxin 2): involved in, NAS PMID:29097656
- ISCA1 (iron-sulfur cluster assembly 1): involved in, IEA; IBA
- NDUFAB1 (NADH:ubiquinone oxidoreductase subunit AB1): involved in, NAS PMID:29097656
- CIAPIN1 (cytokine induced apoptosis inhibitor 1): involved in, NAS PMID:27519415; IEA; IBA
- NUBPL (NUBP iron-sulfur cluster assembly factor, mitochondrial): involved in, IEA; IBA
- NUBP1 (NUBP iron-sulfur cluster assembly factor 1, cytosolic): involved in, IMP PMID:18573874; NAS PMID:18573874; IDA PMID:32429669; IEA; 1 more
- BOLA1 (bolA family member 1): involved in, NAS PMID:27532772
- GLRX5 (glutaredoxin 5): involved in, NAS PMID:27532772
- ISCU (iron-sulfur cluster assembly enzyme): involved in, TAS PMID:11060020; IMP PMID:16517407; NAS PMID:29097656; IEA
- NFS1 (NFS1 cysteine desulfurase): involved in, IDA PMID:16847322; NAS PMID:29097656; TAS; IBA; 1 more
- ISCA2 (iron-sulfur cluster assembly 2): involved in, IEA; IBA
- GLRX3 (glutaredoxin 3): involved in, IDA PMID:27519415; IDA PMID:32429669
- BOLA2 (bolA family member 2): involved in, IDA PMID:27519415
- HSPA9 (heat shock protein family A (Hsp70) member 9): involved in, IMP PMID:26702583; IBA; IEA
- NDOR1 (NADPH dependent diflavin oxidoreductase 1): involved in, TAS PMID:23596212; NAS PMID:27519415; IEA
- FXN (frataxin): involved in, IDA PMID:12785837; NAS PMID:29097656; TAS; IEA; 1 more
- CIAO1 (cytosolic iron-sulfur assembly component 1): involved in, NAS PMID:23585563; IDA PMID:32222833; IEA; IBA

Complexes and other annotated entities (8):
- Anamorsin-NDOR1 complex: involved in, NAS PMID:27519415
- BOLA2-GLRX3 iron-sulfur cluster assembly complex: involved in, IDA PMID:27519415
- CIAO1-CIAO2A-CIAO3 cytosolic iron-sulfur protein assembly complex: involved in, IDA PMID:32222833
- CIAO1-CIAO2B-CIAO3-MMS19 cytosolic iron-sulfur protein assembly complex: involved in, NAS PMID:23585563
- Mitochondrial BOLA1-GLRX5 iron-sulfur cluster assembly complex: involved in, NAS PMID:27532772
- Mitochondrial BOLA3-GLRX5 iron-sulfur cluster assembly complex: involved in, NAS PMID:27532772
- Mitochondrial NIAUFX iron-sulfur cluster assembly complex: involved in, NAS PMID:29097656
- NUBP1-NUBP2 iron-sulfur cluster assembly scaffold complex: involved in, NAS PMID:18573874
